IKKE
Homo sapiens, Harmonizome dataset Kinase Library Serine Threonine Kinome Atlas

inhibitor of kappa light polypeptide gene enhancer in B-cells, kinase epsilon. IKBKE is a noncanonical I-kappa-B (see MIM 164008) kinase (IKK) that is essential for regulating antiviral signaling pathways. IKBKE has also been identified as a breast cancer (MIM 114480) oncogene and is amplified and overexpressed in over 30% of breast carcinomas and breast cancer cell lines (Hutti et al., 2009 [PubMed 19481526]).[supplied by OMIM, Oct 2009] (NCBI Entrez Gene Database, 9641)

Set type: kinase
Association: substrate-kinase associations from high-thorughput phosphoproteomics data
Measurement: protein phosphorylation by PSPA

Genes (100):
GFI1 PRICKLE2 JUNB N4BP3 USP24 ARHGEF7 RNF214 PLEC PLEKHG1 TPRN SHC3 MUC1 CASP8 CASP2 ARHGEF17 SCAF1 TMEM63C CYLD ARHGAP39 TRAFD1 NCOR2 LMO7 EHBP1 MDH2 HINT1
RC3H2 PHTF2 CARMIL1 LAMTOR1 KDM4C KDM4B HSP90AA1 BLM ADRB1 CDV3 FKBP4 HID1 NUP42 PPP2R1A INO80D FNTA RAB11FIP2 CERT1 HSP90AB1 MTMR4 FARP2 TMEM200A BLTP1 L1CAM SPTAN1
ITGA2B ALMS1 RAB5A NUPR1 LIMCH1 SNAPC4 SLC6A15 ESYT1 SYNE1 NUP98 GAB2 KIAA1217 NCAPH2 RELA SMPD3 PCNT CFAP418 EDC4 CALCOCO2 EMD NRCAM SYNPO2 EPHA7 ITGB4 ANKLE2
ATP6V0A2 IDH3B SDK2 BEGAIN CFLAR TUBG1 CLCN7 WRAP53 MDM2 EHBP1L1 WDR59 SDC1 CLASP2 FLNC RAI1 STK11IP SACK1F TRIM28 SVIL CDC25B GSTP1 BARD1 DIDO1 JMJD1C ADRM1
